amino acid import across plasma membrane
Escherichia coli K-12, Gene Ontology annotations

The directed movement of an amino acid from outside of a cell, across the plasma membrane and into the cytosol.

Identifier: GO:0089718
Synonyms: amino acid import into cell
Parent terms: is a amino acid transmembrane transport; is a import across plasma membrane
Child terms with annotated genes: L-arginine import across plasma membrane (5); L-lysine import across plasma membrane (1); L-glutamate import across plasma membrane (4); L-aspartate import across plasma membrane (5); methionine import across plasma membrane (4); L-leucine import across plasma membrane (1); L-glutamine import across plasma membrane (3); glycine import across plasma membrane (3); L-valine import across plasma membrane (1); L-isoleucine import across plasma membrane (2); L-histidine import across plasma membrane (4); proline import across plasma membrane (1)
Aspect: biological process
Evidence codes: IDA direct assay; NAS non-traceable author statement

Genes annotated directly (7):
- proW (glycine betaine ABC transporter membrane subunit ProW): involved in, IDA PMID:23249124
- argT (lysine/arginine/ornithine ABC transporter periplasmic binding protein): involved in, NAS PMID:8801422
- hisQ (lysine/arginine/ornithine ABC transporter/histidine ABC transporter, membrane subunit HisQ): involved in, NAS PMID:8801422
- proX (glycine betaine ABC transporter periplasmic binding protein ProX): involved in, IDA PMID:23249124
- hisM (lysine/arginine/ornithine ABC transporter/histidine ABC transporter, membrane subunit HisM): involved in, NAS PMID:8801422
- hisP (lysine/arginine/ornithine ABC transporter/histidine ABC transporter, ATP binding subunit): involved in, NAS PMID:8801422
- proV (glycine betaine ABC transporter ATP binding subunit ProV): involved in, IDA PMID:23249124

Complexes and other annotated entities (2):
- Glycine/Proline betaine ABC transporter complex: involved in, IDA PMID:23249124
- Polar amino acid ABC transporter complex: involved in, NAS PMID:8801422

Further genes annotated to more specific terms (22):
metI, lysP, hisJ, artJ, artI, artQ, glnQ, gltL, artP, gltK, artM, glnH, metN, livG, nlpA, metQ, glnP, gltI, proP, dcuA, livH, gltJ
